Organism: Saccharomyces cerevisiae S288C
Source: Gene Ontology annotations
Aspect: biological process
Evidence codes: ISS sequence or structural similarity; RCA reviewed computational analysis

Genes annotated directly (2):
- AAT2: involved in, ISS; RCA
- AAT1: involved in, ISS; RCA

Further genes annotated to more specific terms (2):
PYC1, PYC2

GO term: aspartate metabolic process
The chemical reactions and pathways involving aspartate, the anion derived from aspartic acid, 2-aminobutanedioic acid.
Identifier: GO:0006531
Synonyms: aspartate metabolism
Parent terms: is a amino acid metabolic process; is a dicarboxylic acid metabolic process
Child terms with annotated genes: L-aspartate biosynthetic process (4); L-aspartate catabolic process (1)
